Organism: Homo sapiens
Source: GenCC gene-disease validity submissions

Genes (1):
- MECP2 (methyl-CpG binding protein 2): definitive (x-linked, G2P) PMID:9377804 PMID:10232754

Disease: intellectual developmental disorder, X-linked, syndromic, Lubs type
Identifier: MONDO:0010283
